Cell type: T cells, Pancreas
Species: Mus musculus
Database: singleCellBase
Subtypes: T helper cell; Regulatory T cells (Treg); Treg; Treg_s2; CD4- T cells CD8- T cells
Papers: Single-cell transcriptomics reveal that PD-1 mediates immune tolerance by regulating proliferation of regulatory T cells | Single-cell RNA sequencing reveals compartmental remodeling of tumorinfiltrating immune cells induced by antiCD47 targeting in pancreatic cancer | Regulatory T cell depletion alters the tumor microenvironment and accelerates pancreatic carcinogenesis | The Gustatory Sensory G-Protein GNAT3 Suppresses Pancreatic Cancer Progression in Mouse | PD-L1 engagement on T cells promotes self-tolerance and suppression of neighboring macrophages and effector T cells in cancer
Tissue: Pancreas

Markers, PMID 30236153 (2):
Cd4, hCD2_

Markers, PMID 30236153 (2):
- Cd4 (CD4 antigen)
- hCD2

Markers, PMID 31771616 (2):
Cd4, Foxp3

Markers, PMID 31771616 (3):
Gzmb, Cd4, Klrg1

Markers, PMID 31911451 (4):
- Cd3e (CD3 antigen, epsilon polypeptide)
- Cd4 (CD4 antigen)
- Foxp3 (forkhead box P3)
- Ptprc (protein tyrosine phosphatase receptor type C)

Markers, PMID 32882403 (4):
Cd3e, Cd4, Foxp3, Ptprc

Markers, PMID 31911451 (1):
- Cd3e (CD3 antigen, epsilon polypeptide)

Markers, PMID 32142650 (5):
- Cd3e (CD3 antigen, epsilon polypeptide)
- Cd3d (CD3 antigen, delta polypeptide)
- Cd3g (CD3 antigen, gamma polypeptide)
- Cd8ah
- Itgae (integrin alpha E, epithelial-associated)

Markers, PMID 32251514 (2):
Cd3e, Cd3g
